Disease: scleritis
Species: Homo sapiens
Database: Alliance of Genome Resources disease annotations
Description: Refers to any inflammation of the sclera including episcleritis, a benign condition affecting only the episclera, which is generally short-lived and easily treated. Classic scleritis, on the other hand, affects deeper tissue and is characterized by higher rates of visual acuity loss and even mortality, particularly in necrotizing form. Its characteristic symptom is severe and general head pain. Scleritis has also been associated with systemic collagen disease. Etiology is unknown but is thought to involve a local immune response. Treatment is difficult and includes administration of anti-inflammatory and immunosuppressive agents such as corticosteroids. Inflammation of the sclera may also be secondary to inflammation of adjacent tissues, such as the conjunctiva.
Identifier: DOID:13452
Synonyms: episcleritis; necrotizing scleritis
Parent terms: is a scleral disease
Evidence codes: IMP mutant phenotype

Associated genes (1):
- TNF (tumor necrosis factor): implicated, IMP PMID:23177360
